microRNA set: Cell Membrane
Species: Homo sapiens
Database: miEAA, miRWalk Organs mature

microRNAs (3):
hsa-miR-21-5p, hsa-miR-1-3p, hsa-miR-204-5p
